# mitochondrial electron transport, cytochrome c to oxygen

Organism: Drosophila melanogaster
Source: Gene Ontology annotations
Aspect: biological process
Evidence codes: IBA biological aspect of ancestor; IC inferred by curator; IEA electronic annotation; IMP mutant phenotype; ISS sequence or structural similarity; NAS non-traceable author statement

The transfer of electrons from cytochrome c to oxygen that occurs during oxidative phosphorylation, mediated by the multisubunit enzyme known as complex IV.

Genes annotated directly (24):
- COX4 (Cytochrome c oxidase subunit 4): involved in, NAS PMID:35699132; IEA; ISS; IBA
- COX4L (Cytochrome c oxidase subunit 4-like): involved in, NAS PMID:35699132; IEA; ISS; IBA
- COX5A (Cytochrome c oxidase subunit 5A): involved in, NAS PMID:35699132; IEA; ISS; IBA
- COX5B (Cytochrome c oxidase subunit 5B): involved in, NAS PMID:35699132; IEA; ISS; IBA
- COX5BL (Cytochrome c oxidase subunit 5B-like): involved in, NAS PMID:35699132; IEA; IBA
- COX6AL (Cytochrome c oxidase subunit 6A-like): involved in, NAS PMID:35699132; IBA
- COX6AL2 (Cytochrome c oxidase subunit 6A-like 2): involved in, NAS PMID:35699132; IBA
- COX6B (Cytochrome c oxidase subunit 6B): involved in, NAS PMID:35699132
- COX6CL (Cytochrome c oxidase subunit 6C-like): involved in, IC; NAS PMID:35699132
- COX7A (Cytochrome c oxidase subunit 7A): involved in, NAS PMID:35699132; IEA
- COX7AL (Cytochrome c oxidase subunit 7A-like): involved in, NAS PMID:35699132; IEA
- COX7AL2 (Cytochrome c oxidase subunit 7A-like 2): involved in, NAS PMID:35699132; IEA
- COX7B (Cytochrome c oxidase subunit 7B): involved in, IMP PMID:35699132; NAS PMID:35699132
- COX7C (Cytochrome c oxidase subunit 7C): involved in, NAS PMID:35699132; IEA; IBA
- COX7CL (Cytochrome c oxidase subunit 7C-like): involved in, NAS PMID:35699132; IEA; IBA
- COX8 (Cytochrome c oxidase subunit 8): involved in, NAS PMID:35699132; IEA
- cype (cyclope): involved in, IC PMID:35699132; NAS PMID:35699132
- Cyt-c-d (Cytochrome c distal): involved in, IBA
- Cyt-c-p (Cytochrome c proximal): involved in, IBA
- levy (levy): involved in, IMP PMID:17435251; NAS PMID:35699132; IBA
- mt:CoI (mitochondrial Cytochrome c oxidase subunit I): involved in, IMP PMID:24614072; IMP PMID:25501370; NAS PMID:35699132
- mt:CoII (mitochondrial Cytochrome c oxidase subunit II): involved in, NAS PMID:35699132; ISS
- mt:CoIII (mitochondrial Cytochrome c oxidase subunit III): involved in, NAS PMID:35699132; IBA
- ND-MLRQ (NADH dehydrogenase (ubiquinone) MLRQ subunit): involved in, IC PMID:35699132; NAS PMID:35699132

Complexes and other annotated entities (2):
- Mitochondrial respiratory chain complex IV: involved in, NAS PMID:35699132
- Mitochondrial respiratory chain complex IV, testis-specific variant: involved in, NAS PMID:35699132

Identifier: GO:0006123
Parent terms: is a aerobic electron transport chain; part of mitochondrial ATP synthesis coupled electron transport
